Organism: Homo sapiens
Source: Enrichr library Rare Diseases GeneRIF Gene Lists
Set type: genes associated with a disease
Resource: https://www.ncbi.nlm.nih.gov/gene/about-generif

Genes (29):
- PEX12 (peroxisomal biogenesis factor 12)
- PEX7 (peroxisomal biogenesis factor 7)
- MTHFD1 (methylenetetrahydrofolate dehydrogenase, cyclohydrolase and formyltetrahydrofolate synthetase 1)
- MMUT (methylmalonyl-CoA mutase)
- PEX26 (peroxisomal biogenesis factor 26)
- VDR (vitamin D receptor)
- ALDH3A2 (aldehyde dehydrogenase 3 family member A2)
- HK1 (hexokinase 1)
- APOE (apolipoprotein E)
- PHYH (phytanoyl-CoA 2-hydroxylase)
- F5 (coagulation factor V)
- ABHD12 (abhydrolase domain containing 12, lysophospholipase)
- PEX1 (peroxisomal biogenesis factor 1)
- MTRR (5-methyltetrahydrofolate-homocysteine methyltransferase reductase)
- TCN1 (transcobalamin 1)
- FFAR1 (free fatty acid receptor 1)
- PEX6 (peroxisomal biogenesis factor 6)
- DYRK1A (dual specificity tyrosine phosphorylation regulated kinase 1A)
- PHYHIP (phytanoyl-CoA 2-hydroxylase interacting protein)
- TCN2 (transcobalamin 2)
- CUBN (cubilin)
- SHMT1 (serine hydroxymethyltransferase 1)
- FUT2 (fucosyltransferase 2 (H blood group))
- MTHFR (methylenetetrahydrofolate reductase)
- NDRG1 (N-myc downstream regulated 1)
- SLC19A1 (solute carrier family 19 member 1)
- AMACR (alpha-methylacyl-CoA racemase)
- FOLH1 (folate hydrolase 1)
- MTR (5-methyltetrahydrofolate-homocysteine methyltransferase)

Set: Refsum disease
